Phenotype: Abnormal eating behavior
Species: Homo sapiens
Database: Human Phenotype Ontology gene annotations
Description: Abnormal eating habits involve excessive or insufficient consumption of food, or any other abnormal pattern of food consumption.
Identifier: HP:0100738
Synonyms: Abnormal eating behaviour
Parent terms: is a Abnormal consumption behavior
Child terms with annotated genes: Polyphagia (83); Pica (9); Oral aversion (17); Salt craving (3); Sweet craving (1); Choking episodes (10); Bulimia (6); Tachyphagia (1); Protein craving (1)

Genes with this phenotype in their diseases (11):
- LARP7 (La ribonucleoprotein 7, transcriptional regulator): Alazami syndrome (ORPHA:319671, frequent)
- NKX2-1 (NK2 homeobox 1): Brain-lung-thyroid syndrome (ORPHA:209905, very rare)
- OCA2 (OCA2 melanosomal transmembrane protein): Angelman syndrome due to maternal 15q11q13 deletion (ORPHA:98794, frequent)
- DPYD (dihydropyrimidine dehydrogenase): 1p21.3 microdeletion syndrome (ORPHA:293948, very frequent)
- LEPR (leptin receptor): obesity due to leptin receptor gene deficiency (OMIM:614963, 3/3)
- UBE3A (ubiquitin protein ligase E3A): Angelman syndrome due to maternal 15q11q13 deletion (ORPHA:98794, frequent); Angelman syndrome due to a point mutation (ORPHA:411511, occasional)
- PCDH19 (protocadherin 19): PCDH19 clustering epilepsy (ORPHA:714652, very rare)
- TRANK1 (tetratricopeptide repeat and ankyrin repeat containing 1): Kleine-Levin syndrome (ORPHA:33543, frequent)
- SYNGAP1 (synaptic Ras GTPase activating protein 1): SYNGAP1-related developmental and epileptic encephalopathy (ORPHA:544254, frequent)
- SLC25A13 (solute carrier family 25 member 13): Citrullinemia type II (ORPHA:247585, frequent)
- MYT1L (myelin transcription factor 1 like): MYT1L-related developmental delay-intellectual disability-obesity syndrome (ORPHA:647799, frequent)

Further genes annotated to more specific terms (116):
ABCC8, ACAT1, ACBD6, ADCY3, ADNP, AGPAT2, ALMS1, ARID1A, ARID1B, ARID2, ASH1L, ATP10A, ATP5F1B, BBS9, BRAF, BSCL2, CACNA1A, CASZ1, CDK13, CHD8, CLCNKB, CRELD1, CTNNB1, DHPS, DNM1,
DPF2, ELP2, EZH2, FAM177A1, FASTKD5, GABRD, GNAS, GPR101, GRB10, GRN, HERC2, HNF1A, HSPG2, HTT, IFT74, IL6, INPP4A, KCNAB2, KCNJ10, KCNJ11, LEP, LRRC7, LUZP1, MAGEL2, MAN1B1,
MAN2B2, MAPT, MBD5, MC4R, MEIS2, MEN1, MKRN3, MKRN3-AS1, MMP23B, MN1, NDN, NEXMIF, NPAP1, NTRK2, OFD1, PACS1, PCSK1, PDPN, PDSS1, PGM2L1, PLA2G6, POMC, PPP2R5C, PRDM16, PREPL,
PRKCZ, PSEN1, PWAR1, PWRN1, RERE, RFX7, RNU2-2, RNU4-2, SATB2, SCN4A, SETD2, SH2B1, SIM1, SKI, SLC12A3, SLC2A3, SLC3A1, SLC5A2, SLC7A7, SMARCA4, SMARCB1, SMARCC2, SMARCD1, SMARCE1, SNHG14,
SNORD115-1, SNORD116-1, SNRPN, SOX11, SOX4, SPEN, SRRM2, SUPT16H, TAF4, UBE4B, UCP2, YY1, ZFX, ZNF699, ZSCAN10, ZSWIM6
